Organism: Xenopus tropicalis
Source: Alliance of Genome Resources disease annotations
Evidence codes: IEA electronic annotation

Associated genes (3):
- aqp1 (aquaporin 1 (Colton blood group)): marker via orthology, IEA based on AQP1 (Hsa)
- aqp4 (aquaporin 4): marker via orthology, IEA based on AQP4 (Hsa)
- LOC100487834 (aquaporin-4): marker via orthology, IEA based on AQP4 (Hsa)

Disease: central pontine myelinolysis
A demyelination disease that is characterized by severe damage to the myelin sheath of the pons' nerve cells and has symptom acute paralysis, has symptom dysphagia, and has symptom dysarthria.
Identifier: DOID:636
Synonyms: central pontine myelinoclasis; extrapontine myelinoclases; extrapontine myelinoclasis; extrapontine myelinolysis; osmotic demyelination syndrome
Parent terms: is a demyelinating disease; is a Metabolic Brain Diseases
